# negative regulation of response to endoplasmic reticulum stress

Organism: Mus musculus
Source: Gene Ontology annotations
Aspect: biological process
Evidence codes: IDA direct assay; IEA electronic annotation; IMP mutant phenotype; ISO sequence orthology; ISS sequence or structural similarity

Any process that stops, prevents or reduces the frequency, rate or extent of a response to endoplasmic reticulum stress.

Genes annotated directly (8):
- Alox5 (arachidonate 5-lipoxygenase): involved in, IMP PMID:28694473
- Aqp11 (aquaporin 11): involved in, IMP PMID:18606867
- Clu (clusterin): involved in, IEA; ISO
- Lpcat3 (lysophosphatidylcholine acyltransferase 3): involved in, IDA PMID:24206663
- Nr1h2 (nuclear receptor subfamily 1, group H, member 2): involved in, IDA PMID:24206663
- Nr1h3 (nuclear receptor subfamily 1, group H, member 3): involved in, IDA PMID:24206663
- Sigmar1 (sigma non-opioid intracellular receptor 1): involved in, ISO; IEA
- Wfs1 (wolframin ER transmembrane glycoprotein): involved in, ISS; IEA; ISO

Further genes annotated to more specific terms (41):
Abca7 Akt1 Akt2 Akt3 Atad3a Atf6b Bcl2l1 Bfar Creb3 Creb3l1 Crebrf Ddrgk1 Dnajb9 Grina Herpud1 Hspa1a Hspa5 Hyou1 Igtp Ikbkg Lrrk2 Nck1 Nck2 Opa1 Park7
Pdia6 Pdx1 Prkn Ptpn1 Selenos Sgta Svip Syvn1 Tmbim6 Txndc12 Ubxn1 Ubxn2a Ufl1 Usp14 Usp25 Xbp1

Identifier: GO:1903573
Synonyms: down regulation of cellular response to endoplasmic reticulum stress; down regulation of ER stress response; down regulation of response to endoplasmic reticulum stress; down regulation of response to ER stress; down-regulation of cellular response to endoplasmic reticulum stress; down-regulation of ER stress response
Parent terms: is a negative regulation of cellular process; is a negative regulation of response to stimulus; is a regulation of response to endoplasmic reticulum stress
Regulates: negatively regulates response to endoplasmic reticulum stress
Child terms with annotated genes: negative regulation of endoplasmic reticulum unfolded protein response (20); negative regulation of endoplasmic reticulum stress-induced intrinsic apoptotic signaling pathway (20); negative regulation of ERAD pathway (7)
